Organism: Mus musculus
Source: Gene Ontology annotations
Aspect: biological process
Evidence codes: ISO sequence orthology

Genes annotated directly (1):
- Furin (furin, paired basic amino acid cleaving enzyme): involved in, ISO

GO term: zymogen inhibition
Any process that prevents the proteolytic processing of an inactive enzyme to an active form.
Identifier: GO:0097341
Synonyms: prevention of zymogen activation
Parent terms: is a negative regulation of protein processing
